Organism: Homo sapiens
Source: GenCC gene-disease validity submissions

Genes (1):
- CAPRIN1 (cell cycle associated protein 1): limited (autosomal dominant, Ambry Genetics); moderate (autosomal dominant, ClinGen) PMID:22737234 PMID:36136249

Disease: neurodegeneration, childhood-onset, with cerebellar ataxia and cognitive decline
Identifier: MONDO:0957985
